DYDROGESTERONE
Homo sapiens, Probes & Drugs

Targets (5):
- ADRA1A (adrenoceptor alpha 1A): cellular pActivity 4.53
- AR (androgen receptor): biochemical pActivity 6.92
- CHRM1 (cholinergic receptor muscarinic 1): cellular pActivity 5.3
- PGR (progesterone receptor): agonist; biochemical pActivity 6.9; drug target
- TBXA2R (thromboxane A2 receptor): cellular pActivity 4.6
